Organism: Mus musculus
Source: miEAA, GO Annotations indirect mature

microRNAs (9):
mmu-miR-17-5p, mmu-miR-344e-3p, mmu-miR-26a-5p, mmu-miR-132-3p, mmu-miR-590-3p, mmu-miR-410-3p, mmu-miR-20a-5p, mmu-miR-335-3p, mmu-miR-344d-3p

microRNA set: internal peptidyl-lysine acetylation (GO:0018393)
